# channel activator activity (GO:0099103)

Organism: Rattus norvegicus
Source: miEAA, GO Annotations indirect mature

microRNAs (1):
- rno-miR-9a-3p
